Organism: Danio rerio
Source: Gene Ontology annotations
Aspect: biological process
Evidence codes: IBA biological aspect of ancestor; IEA electronic annotation; IMP mutant phenotype; ISS sequence or structural similarity

Genes annotated directly (7):
- letm1 (leucine zipper and EF-hand containing transmembrane protein 1): involved in, ISS; IEA
- mcu: acts upstream of or within, IMP PMID:31548178 | involved in, IEA; IBA
- micu1: involved in, ISS; IBA
- micu2: involved in, IBA
- pdzd8 (PDZ domain containing 8): involved in, IEA
- smdt1a (single-pass membrane protein with aspartate-rich tail 1a): involved in, IEA
- smdt1b (single-pass membrane protein with aspartate-rich tail 1b): involved in, IEA; IBA

Further genes annotated to more specific terms (1):
- mcur1

GO term: mitochondrial calcium ion homeostasis
Any process involved in the maintenance of an internal steady state of calcium ions within the cytoplasm of a cell or between mitochondria and their surroundings.
Identifier: GO:0051560
Synonyms: calcium ion homeostasis in mitochondria; calcium ion homeostasis in mitochondrion; mitochondrial calcium ion concentration regulation; regulation of calcium ion concentration in mitochondria; regulation of calcium ion concentration in mitochondrion; regulation of mitochondrial calcium ion concentration
Parent terms: is a intracellular calcium ion homeostasis
Child terms with annotated genes: positive regulation of mitochondrial calcium ion concentration (3)
